# ubiquitin-dependent protein catabolic process (GO:0006511)

Organism: Caenorhabditis elegans
Source: WormEnrichr library GO Biological Process AutoRIF Predicted zscore
Set type: genes predicted for the term from their co-expression with genes already linked to it

Genes (200):
zyg-9, msh-6, gfat-1, cdc-48.1, maph-1.2, npp-7, T11G6.5, nos-1, nemp-1, oma-2, tbc-20, F33E11.3, athp-1, C32D5.10, tim-1, slmp-1, Y56A3A.16, cpg-2, ani-1, npp-9, gld-1, F26F2.7, gld-4, sinh-1, oops-1,
cgh-1, Y48G1C.8, hxk-1, wdr-5.3, rcor-1, F31F6.3, acs-13, zfr-1, rga-3, maco-1, pgap-1, K12D12.5, arid-1, T07C4.3, pqn-59, memi-1, mre-11, ZK688.5, duo-1, cept-2, F41H10.3, pod-1, gls-1, cey-2, lotr-1,
puf-10, rpn-1, perm-1, F26G1.1, rga-4, smc-6, kin-4, rad-54.L, taf-6.2, H04D03.2, hrde-1, lex-1, R119.1, T05H10.1, parp-1, elli-1, mrp-4, rpn-2, gsox-1, puf-3, par-3, ubxn-6, pipp-4P, H05L14.2, apx-1,
daf-18, ife-3, dock-11, cpar-1, Y65A5A.2, mcm-2, mex-1, plk-3, egg-1, lin-36, wee-1.3, inpp-4B, T19B4.5, gla-3, sep-1, memi-2, C27D9.1, hcp-1, tcc-1, chin-1, usp-4, icp-1, uba-2, pole-1, R10H10.7,
glp-1, usip-1, uba-1, rme-2, Y41D4B.4, T23H2.3, ppm-1.D, Y54G11A.1, cey-3, xpf-1, C50B6.3, sas-1, cpb-3, mel-28, K11H3.4, sel-5, usp-48, unc-71, D1044.6, rmh-1, rskn-1, W06B4.1, mex-5, gfat-2, sup-17,
T24D1.3, hpo-40, hat-1, par-4, pold-1, nefr-1, egg-3, cye-1, zwl-1, wago-1, C01F1.6, R04D3.3, cyp-31A2, F54E12.2, rbm-26, puf-5, Y59A8B.21, zyg-11, ptc-1, wve-1, mut-7, ect-2, mip-1, gln-5, rict-1,
sqv-5, ufd-3, cpg-1, dna-2, acly-2, mip-2, C50F2.2, aka-1, rnp-8, mask-1, R07B7.2, let-711, M106.2, deps-1, lat-1, egg-2, W04A8.6, tdc-1, egg-6, nmy-2, Y57A10A.31, chs-1, Y50D4C.5, pup-2, cbd-1,
ztf-20, npp-14, ima-2, ced-3, attf-3, xnd-1, R10E4.11, C06A1.4, plk-2, C14B1.7, C10G11.6, F31F6.1, Y53F4B.9, sumv-1, F19B10.5, memi-3, puf-11, ntl-2.2, mrp-7, exos-4.2, gld-3, xpc-1, F45F2.10, dgtr-1, wago-4
